# MP:0008788 abnormal fetal cardiomyocyte morphology

Organism: Mus musculus
Source: Enrichr library MGI Mammalian Phenotype 2017
Set type: genes associated with a phenotype

Genes (23):
- Ncoa6 (nuclear receptor coactivator 6)
- Mapk14 (mitogen-activated protein kinase 14)
- Prickle1 (prickle planar cell polarity protein 1)
- Slc8a1 (solute carrier family 8 (sodium/calcium exchanger), member 1)
- Gata5 (GATA binding protein 5)
- Adgrg6 (adhesion G protein-coupled receptor G6)
- Hexim1 (hexamethylene bis-acetamide inducible 1)
- Mb (myoglobin)
- Myh10 (myosin, heavy polypeptide 10, non-muscle)
- Parva (parvin, alpha)
- Tsc1 (TSC complex subunit 1)
- Foxm1 (forkhead box M1)
- Hsp90b1 (heat shock protein 90, beta (Grp94), member 1)
- Ppp2r5c (protein phosphatase 2, regulatory subunit B', gamma)
- Pparg (peroxisome proliferator activated receptor gamma)
- Daam1 (dishevelled associated activator of morphogenesis 1)
- Speg (SPEG complex locus)
- Lmod2 (leiomodin 2 (cardiac))
- Pip5k1c (phosphatidylinositol-4-phosphate 5-kinase, type 1 gamma)
- Ryr2 (ryanodine receptor 2, cardiac)
- Sptbn1 (spectrin beta, non-erythrocytic 1)
- Pepd (peptidase D)
- Th (tyrosine hydroxylase)
